Gene list: HCC1500
Species: Homo sapiens
Database: Harmonizome dataset COSMIC Cell Line Gene Mutation Profiles
Description: disease: primary ductal carcinoma (Cell Line Ontology, CLO_0003639)
Set type: cell line
Association: gene-cell line associations by mutation of gene in cell line
Measurement: gene mutation by data aggregation

Genes (343):
A1BG, ABCA3, ABCA8, ABCC6, ABCG8, ACTRT3, ADAM20, ADAMTS4, ADCY9, ADGB, ADGRF5, AHNAK2, AKAP13, AKR1C1, ALG8, ALKBH8, ANKHD1, ANKHD1-EIF4EBP3, ANKLE1, ANKRD16, ANKRD36C, ANKRD53, ANKRD55, ANKRD62, ANKS6,
ANKZF1, ANO8, ARHGAP24, ARSJ, ASAP1, ASIC1, ATM, ATP13A1, B4GALNT3, BAG6, BAK1, BAX, BCL10, BLZF1, BMP2K, C5, CALR, CAPN11, CAPN2, CATSPER1, CD320, CD5, CD84, CDC26, CDNF,
CENPT, CFAP43, CFAP45, CFAP97, CGB1, CHD4, CHRM3, CHTF18, CLEC10A, CMTR2, CNDP1, COL27A1, COL4A4, CPT1C, CRACD, CRB2, CRISPLD2, CRYBG1, CSMD1, CSMD3, CTNNBL1, CUBN, CUL9, CYP11B1, CYSLTR1,
CYTH3, DCT, DDX18, DDX20, DEDD, DGCR2, DHCR24, DISP1, DMRT2, DNAAF3, DNAH11, DNAH17, DNAH5, DNAH7, DNAJC17, DNMT3B, DYM, E2F7, EHMT1, EML2, EPB41L4A, EXPH5, F5, FAM170A, FAM20A,
FAM78B, FANCM, FBH1, FGD3, FGD5, FHIP2A, FKBP1C, FLG, FMN2, FMO6P, FOXP2, FRS3, FUT8, GABRQ, GAP43, GEM, GFI1B, GGA3, GINS1, GLYATL1, GNAZ, GOLGA6L10, GPATCH8, GPC4, GPHA2,
GPR148, GRIN2C, GRM4, H3C2, HAP1, HFM1, HNRNPK, HPCA, HRNR, HSPA14, HTR2C, IDH3G, IFI44L, IL6, INTS8, IPO8, IRF2BP2, ITGA5, IZUMO2, JUP, KCNN4, KIAA1671, KIDINS220, KIF18B, KIF21A,
KIFAP3, KIR3DL3, KLK15, KMT2C, KRT4, KRT6C, KRT77, KRT86, KRTAP10-2, KRTAP4-2, KRTAP4-6, KRTAP9-2, LGALS9C, LILRB1, LILRB3, LOXL3, LPA, LRP5, LRRC43, LYZL1, LZTS2, MAPK8IP1, MAPRE1, MAPRE2, MAS1L,
MAT2B, MATN2, MCM10, MEF2A, MEGF8, MGRN1, MIA2, MIEF1, MMP20, MNMIP1, MORC1, MRFAP1L1, MSL3, MTMR7, MUC12, MUC17, MUC4, MVK, MYBPC2, MYO9B, NAMPT, NBR1, NCOR2, NEB, NEBL,
NOXO1, NR1H4, NUP205, NXN, OAS2, OBI1, OBSCN, OR2AJ1, OR4A13P, OR4A16, OR5AC2, OR5H14, OR6K3, OTOG, P3H3, PAPLN, PASD1, PCDH12, PCDHB6, PCOLCE, PELO, PER3, PF4, PGK2, PHGDH,
PIGH, PIK3CD, PKD1L3, PKHD1L1, PLA2G2F, PLCL2, PLEKHA7, POGK, POLE2, POLR2B, POTEJ, POU6F2, PPIC, PPP1CC, PPP2R5C, PRAMEF11, PRDM1, PRKCB, PRP4K, PRR12, PRRC2B, PRSS37, RAB19, RBL2, REEP6,
RELN, REXO4, RGN, RGPD3, RIBC1, RNF39, ROBO3, RREB1, RSF1, SAFB2, SCUBE1, SEC16A, SECISBP2L, SEH1L, SENP6, SERAC1, SETBP1, SH2D3C, SHPRH, SLC15A3, SLC16A14, SLC18A3, SLC22A2, SLC37A1, SLC37A3,
SLCO2B1, SLX4, SOS2, SPEG, SPTAN1, SSTR4, ST18, STARD9, STXBP5, SV2A, SYNE1, SYTL2, SYVN1, TAF6, TAS2R10, TAS2R38, TAS2R40, TAX1BP1, TCEAL6, TCF25, TCHHL1, TCIRG1, TENM4, TFR2, THSD7B,
TMEM94, TMPRSS11E, TMTC2, TNFAIP6, TNIK, TP63, TPP1, TPR, TPTE2, TRDN, TRIP12, TRPM7, TTF1, TTN, TUT4, UBAC2, UBE3C, UGGT2, UNC93A, UQCR10, UQCR11, USF3, UTP20, VDR, VIL1,
VIRMA, VLDLR, VOPP1, VWCE, WDR64, WFS1, WNT11, WSCD1, ZBTB14, ZKSCAN2, ZNF417, ZNF516, ZNF570, ZNF628, ZNF695, ZPBP, ZSCAN5C, ZWINT
